# lipopolysaccharide receptor complex

Organism: Bos taurus
Source: Gene Ontology annotations
Aspect: cellular component
Evidence codes: IBA biological aspect of ancestor; IEA electronic annotation; ISS sequence or structural similarity

A multiprotein complex that consists of at least three proteins, CD14, TLR4, and MD-2, each of which is glycosylated and which functions as a lipopolysaccharide (LPS) receptor that primes the innate immune response against bacterial pathogens.

Genes annotated directly (3):
- CD14 (CD14 molecule): part of, ISS; IBA
- TLR4 (toll like receptor 4): part of, ISS; IBA
- LY96 (lymphocyte antigen 96): part of, IEA; ISS; IBA

Identifier: GO:0046696
Synonyms: LPS receptor complex
Parent terms: is a signaling receptor complex; is a membrane protein complex
